transforming growth factor beta receptor binding (GO:0005160)
Mus musculus, miEAA, GO Annotations indirect mature

microRNAs (53):
mmu-miR-7b-5p, mmu-miR-495-3p, mmu-miR-199a-5p, mmu-miR-23b-5p, mmu-miR-145a-5p, mmu-miR-466f-3p, mmu-miR-27b-3p, mmu-miR-370-3p, mmu-miR-3069-3p, mmu-miR-23b-3p, mmu-miR-18a-5p, mmu-miR-24-3p, mmu-miR-344d-3p, mmu-miR-467f, mmu-miR-669c-3p, mmu-miR-200a-3p, mmu-miR-15a-5p, mmu-miR-1199-5p, mmu-miR-362-3p, mmu-miR-497b, mmu-let-7b-5p, mmu-miR-466i-5p, mmu-miR-378a-3p, mmu-miR-181b-5p, mmu-miR-340-5p,
mmu-miR-466k, mmu-miR-31-5p, mmu-miR-324-3p, mmu-miR-140-3p, mmu-miR-466l-5p, mmu-miR-141-3p, mmu-miR-26a-5p, mmu-miR-541-5p, mmu-miR-335-3p, mmu-miR-181a-5p, mmu-miR-3095-3p, mmu-miR-21a-5p, mmu-miR-344e-3p, mmu-miR-29b-2-5p, mmu-miR-3470b, mmu-miR-466d-5p, mmu-miR-140-5p, mmu-miR-18b-5p, mmu-miR-466q, mmu-miR-9-5p, mmu-miR-410-3p, mmu-miR-130b-3p, mmu-miR-1192, mmu-miR-23a-3p, mmu-miR-136-5p,
mmu-miR-27a-3p, mmu-miR-329-3p, mmu-miR-2136
